Paroxysmal Nocturnal Hemoglobinuria
Homo sapiens, Harmonizome dataset DisGeNET Gene-Disease Associations

NT MGI. (Human Disease Ontology, DOID_0060284)

Link: https://www.disgenet.org/browser/0/1/0/C0024790
Set type: disease
Association: gene-disease associations curated from genetic association studies
Measurement: genetic association by data aggregation from genome-wide association and other genetic association studies

Genes (128):
- IFNA1 (interferon alpha 1)
- IL1B (interleukin 1 beta)
- HP (haptoglobin)
- GEM (GTP binding protein overexpressed in skeletal muscle)
- CD38 (CD38 molecule)
- POLR3E (RNA polymerase III subunit E)
- CXCR4 (C-X-C motif chemokine receptor 4)
- ITGB2 (integrin subunit beta 2)
- HMGA2 (high mobility group AT-hook 2)
- LNPEP (leucyl and cystinyl aminopeptidase)
- NOL3 (nucleolar protein 3)
- C3 (complement C3)
- PRKN (parkin RBR E3 ubiquitin protein ligase)
- PIGT (phosphatidylinositol glycan anchor biosynthesis class T)
- BRD4 (bromodomain containing 4)
- RBM45 (RNA binding motif protein 45)
- RBPJ (recombination signal binding protein for immunoglobulin kappa J region)
- CSF2 (colony stimulating factor 2)
- SELL (selectin L)
- MUL1 (mitochondrial E3 ubiquitin protein ligase 1)
- GPI (glucose-6-phosphate isomerase)
- CD55 (CD55 molecule (Cromer blood group))
- FUT1 (fucosyltransferase 1 (H blood group))
- FCGR1A (Fc gamma receptor Ia)
- JAK2 (Janus kinase 2)
- IL2 (interleukin 2)
- CD40 (CD40 molecule)
- KLRK1 (killer cell lectin like receptor K1)
- TFPI (tissue factor pathway inhibitor)
- EFS (embryonal Fyn-associated substrate)
- HLA-C (major histocompatibility complex, class I, C)
- PIGM (phosphatidylinositol glycan anchor biosynthesis class M)
- IL10 (interleukin 10)
- CSF3 (colony stimulating factor 3)
- CD34 (CD34 molecule)
- CD24 (CD24 molecule)
- KIR3DL1 (killer cell immunoglobulin like receptor, three Ig domains and long cytoplasmic tail 1)
- CD1D (CD1d molecule)
- THY1 (Thy-1 cell surface antigen)
- EGR1 (early growth response 1)
- F2 (coagulation factor II, thrombin)
- FUT4 (fucosyltransferase 4)
- CBLIF (cobalamin binding intrinsic factor)
- DAB1 (DAB adaptor protein 1)
- ATF2 (activating transcription factor 2)
- CEACAM8 (CEA cell adhesion molecule 8)
- RPL6 (ribosomal protein L6)
- ARFGEF2 (ARF guanine nucleotide exchange factor 2)
- CLYBL (citramalyl-CoA lyase)
- TFRC (transferrin receptor)
- THBD (thrombomodulin)
- IFNA13 (interferon alpha 13)
- GYPE (glycophorin E (MNS blood group))
- AKT1 (AKT serine/threonine kinase 1)
- CD52 (CD52 molecule)
- FAS (Fas cell surface death receptor)
- CAP1 (cyclase associated actin cytoskeleton regulatory protein 1)
- HLA-A (major histocompatibility complex, class I, A)
- CD48 (CD48 molecule)
- ECI2 (enoyl-CoA delta isomerase 2)
- SORBS1 (sorbin and SH3 domain containing 1)
- FLT3LG (fms related receptor tyrosine kinase 3 ligand)
- CR1 (complement C3b/C4b receptor 1 (Knops blood group))
- GYPA (glycophorin A (MNS blood group))
- CXCR2 (C-X-C motif chemokine receptor 2)
- FLNA (filamin A)
- HLA-DRB1 (major histocompatibility complex, class II, DR beta 1)
- PRTN3 (proteinase 3)
- IDH1 (isocitrate dehydrogenase (NADP(+)) 1)
- NFE2L2 (NFE2 like bZIP transcription factor 2)
- UBL4A (ubiquitin like 4A)
- BMPR2 (bone morphogenetic protein receptor type 2)
- CFH (complement factor H)
- SERPINC1 (serpin family C member 1)
- NRAS (NRAS proto-oncogene, GTPase)
- HACD1 (3-hydroxyacyl-CoA dehydratase 1)
- CELSR3 (cadherin EGF LAG seven-pass G-type receptor 3)
- THPO (thrombopoietin)
- CXCL10 (C-X-C motif chemokine ligand 10)
- G6PD (glucose-6-phosphate dehydrogenase)
- PLG (plasminogen)
- NR1H4 (nuclear receptor subfamily 1 group H member 4)
- CD160 (CD160 molecule)
- SERPINB6 (serpin family B member 6)
- KIR2DS1 (killer cell immunoglobulin like receptor, two Ig domains and short cytoplasmic tail 1)
- PMS1 (PMS1 homolog 1, mismatch repair system component)
- PIGA (phosphatidylinositol glycan anchor biosynthesis class A)
- C5 (complement C5)
- IGF1 (insulin like growth factor 1)
- ATP8B1 (ATPase phospholipid transporting 8B1)
- MME (membrane metalloendopeptidase)
- CCR2 (C-C motif chemokine receptor 2)
- WT1 (WT1 transcription factor)
- PLAU (plasminogen activator, urokinase)
- FES (FES proto-oncogene, tyrosine kinase)
- CRLS1 (cardiolipin synthase 1)
- ERGIC2 (ERGIC and golgi 2)
- CD59 (CD59 molecule (CD59 blood group))
- GYPB (glycophorin B (MNS blood group))
- ACTB (actin beta)
- PLAUR (plasminogen activator, urokinase receptor)
- IFNG (interferon gamma)
- CD36 (CD36 molecule (CD36 blood group))
- EPO (erythropoietin)
- CTC1 (CST telomere replication complex component 1)
- TNF (tumor necrosis factor)
- HLA-DQA1 (major histocompatibility complex, class II, DQ alpha 1)
- CD14 (CD14 molecule)
- NEDD4L (NEDD4 like E3 ubiquitin protein ligase)
- BST1 (bone marrow stromal cell antigen 1)
- CFD (complement factor D)
- CCL2 (C-C motif chemokine ligand 2)
- TBCE (tubulin folding cofactor E)
- PGAP1 (post-GPI attachment to proteins inositol deacylase 1)
- IL6 (interleukin 6)
- KLRC4-KLRK1 (KLRC4-KLRK1 readthrough)
- FCGR3A (Fc gamma receptor IIIa)
- PRNP (prion protein (Kanno blood group))
- ADAMTS13 (ADAM metallopeptidase with thrombospondin type 1 motif 13)
- PIGF (phosphatidylinositol glycan anchor biosynthesis class F)
- C6 (complement C6)
- PTPRC (protein tyrosine phosphatase receptor type C)
- RPS6KA3 (ribosomal protein S6 kinase A3)
- HPRT1 (hypoxanthine phosphoribosyltransferase 1)
- FCGR3B (Fc gamma receptor IIIb)
- KIR3DL2 (killer cell immunoglobulin like receptor, three Ig domains and long cytoplasmic tail 2)
- MPO (myeloperoxidase)
- CBLL2 (Cbl proto-oncogene like 2)
